limb mesenchyme (part 2 of 2)
Mus musculus, Alliance of Genome Resources curated wild-type expression

Identifier: EMAPA:32705
Parent terms: is a embryo mesenchyme; part of limb
Child terms with annotated genes: forelimb bud mesenchyme (312); hindlimb ridge mesenchyme (26); hindlimb bud mesenchyme (191); limb interdigital region mesenchyme (101); forelimb mesenchyme (660); hindlimb mesenchyme (624); limb joint primordium (68); limb cartilage condensation (337); limb pre-cartilage condensation (171); digit mesenchyme (213)
Aspect: anatomical structure
Further genes annotated only to more specific terms: 738

Genes expressed here, continued:
- Pttg1: (TS19, RNA in situ) PMID:20059953; (TS15, RNA in situ) PMID:20059953; 1 more
- Zfp871: (TS17, RNA in situ) PMID:20059953; (TS19, RNA in situ) PMID:20059953
- Zfp385a: (TS15, RNA in situ) PMID:20059953; (TS19, RNA in situ) PMID:20059953; 1 more
- Osmr (oncostatin M receptor): (TS19, RNA in situ) PMID:12049776
- Ubp1: (TS17, RNA in situ) PMID:20059953; (TS15, RNA in situ) PMID:20059953; 1 more
- Meox2: (TS21, immunohistochemistry) PMID:9118475; (TS25, immunohistochemistry) PMID:9118475; 4 more
- Fzd7: (TS15, RNA in situ) PMID:10559494
- Nr2f2: (TS17, RNA in situ) PMID:20059953; (TS15, RNA in situ) PMID:20059953; 3 more
- Zfp84: (TS19, RNA in situ) PMID:20059953
- Lsr: (TS19, RNA in situ) PMID:20059953
- Foxc2: (TS19, RNA in situ) PMID:20059953
- Hoxc8: (TS17, immunohistochemistry) PMID:9723177
- Zim1: (TS15, RNA in situ) PMID:20059953
- Hoxc5: (TS15, RNA in situ) PMID:20059953; (TS19, RNA in situ) PMID:20059953
- Gabpb1: (TS17, RNA in situ) PMID:20059953; (TS19, RNA in situ) PMID:20059953
- Sox6: (TS17, RNA in situ) PMID:20059953; (TS19, RNA in situ) PMID:20059953
- Lmx1b: (TS15, RNA in situ) PMID:20059953; (TS18, RNA in situ) PMID:11118883; 6 more
- Trip13: (TS19, RNA in situ) PMID:20059953; (TS17, RNA in situ) PMID:20059953; 1 more
- Tfap2a: (TS19, RNA in situ) PMID:20059953; (TS15, RNA in situ) PMID:20059953; 3 more
- Cxxc1: (TS19, RNA in situ) PMID:20059953; (TS17, RNA in situ) PMID:20059953
- Mcm2: (TS19, RNA in situ) PMID:20059953; (TS17, RNA in situ) PMID:20059953; 1 more
- Zfp64: (TS18, RNA in situ) PMID:18430783
- Hesx1: (TS19, RNA in situ) PMID:20059953
- Tcf7: (TS19, RNA in situ) PMID:20059953; (TS15, RNA in situ) PMID:20059953; 3 more
- Hoxa6: (TS19, RNA in situ) PMID:20059953
- Cbfb: (TS19, RNA in situ) PMID:20059953; (TS15, RNA in situ) PMID:20059953; 1 more
- Fgf13: (TS26, RNA in situ) PMID:10644718
- A630089N07Rik: (TS17, RNA in situ) PMID:20059953
- Zic1: (TS17, RNA in situ) PMID:20059953; (TS19, RNA in situ) PMID:26340333; 1 more
- Cited4 (Cbp/p300-interacting transactivator, with Glu/Asp-rich carboxy-terminal domain, 4): (TS19, RNA in situ) PMID:20059953; (TS15, RNA in situ) PMID:20059953
- Ccnt1: (TS17, RNA in situ) PMID:20059953; (TS19, RNA in situ) PMID:20059953; 1 more
- Cdon: (TS17, RNA in situ) PMID:10974670
- Evx2: (TS20, RNA in situ) PMID:7579515; (TS19, RNA in situ) PMID:20059953
- Sox18: (TS17, RNA in situ) PMID:20059953; (TS19, RNA in situ) PMID:20059953
- Tfap2c: (TS17, RNA in situ) PMID:20059953; (TS16, RNA in situ) PMID:8792610; 1 more
- Tgfbr2: (TS17, RNA in situ) PMID:8541216
- Nr1h2: (TS19, RNA in situ) PMID:20059953; (TS17, RNA in situ) PMID:20059953
- Zfp62: (TS19, RNA in situ) PMID:20059953
- Gfra4: (TS24, RNA in situ) PMID:10860579
- Plagl2: (TS19, RNA in situ) PMID:20059953
- Mxd3: (TS19, RNA in situ) PMID:9519870; (TS19, RNA in situ) PMID:20059953; 1 more
- Nupr1: (TS19, RNA in situ) PMID:20059953
- Ybx3 (Y box protein 3): (TS15, RNA in situ) PMID:20059953; (TS19, RNA in situ) PMID:20059953; 1 more
- Rxra: (TS19, RNA in situ) PMID:20059953
- Hnrnpr: (TS15, RNA in situ) PMID:20059953; (TS19, RNA in situ) PMID:20059953; 1 more
- Vegfd: (TS17, RNA in situ) PMID:9622638
- Tead1: (TS19, RNA in situ) PMID:20059953
- Mnt: (TS17, RNA in situ) PMID:20059953; (TS19, RNA in situ) PMID:20059953
- Mta3: (TS15, RNA in situ) PMID:20059953; (TS17, RNA in situ) PMID:20059953; 1 more
- Med17: (TS17, RNA in situ) PMID:20059953
- Morf4l1: (TS15, RNA in situ) PMID:20059953; (TS17, RNA in situ) PMID:20059953; 1 more
- Des: (TS18, immunohistochemistry) PMID:7881128; (TS20, immunohistochemistry) PMID:7532173
- Cd44: (TS16, RT-PCR) PMID:8906423; (TS16, western) PMID:8906423; 1 more
- Phf23: (TS15, RNA in situ) PMID:20059953; (TS19, RNA in situ) PMID:20059953; 1 more
- Hoxa10: (TS19, RNA in situ) PMID:20059953; (TS20, RNA in situ) PMID:7862151
- Epha1: (TS15, RNA in situ) PMID:16466970; (TS17, RNA in situ) PMID:16466970; 1 more
- Fgf9: (TS20, RNA in situ) PMID:10474167
- Bhlhe40: (TS19, RNA in situ) PMID:20059953
- Pias1: (TS17, RNA in situ) PMID:20059953; (TS19, RNA in situ) PMID:20059953
- Barx1 (BarH-like homeobox 1): (TS17, RNA in situ) PMID:9122247
- Polr2a: (TS19, RNA in situ) PMID:20059953; (TS17, RNA in situ) PMID:20059953; 1 more
- Hdac3 (histone deacetylase 3): (TS19, RNA in situ) PMID:20059953
- Maff: (TS17, RNA in situ) PMID:20059953; (TS19, RNA in situ) PMID:20059953
- Kdr: (TS20, RNA in situ) PMID:8356051
- Tbx18 (T-box18): (TS17, RNA in situ) PMID:20059953; (TS19, RNA in situ) PMID:20059953
- Neo1: (TS23, RNA in situ) PMID:9264410
- Nnat: (TS17, RNA in situ) PMID:7556909; (TS23, RNA in situ) PMID:7556909
- Lbx1: (TS15, RNA in situ) PMID:20059953; (TS17, RNA in situ) PMID:20059953; 1 more
- Ivns1abp: (TS19, RNA in situ) PMID:20059953
- Gmeb1: (TS17, RNA in situ) PMID:20059953; (TS15, RNA in situ) PMID:20059953
- Zfp934: (TS19, RNA in situ) PMID:20059953
- Pkdcc: (TS15, knock-in reporter) PMID:19465597; (TS15, RNA in situ) PMID:19465597
- Zfp146: (TS19, RNA in situ) PMID:20059953
- Plrg1: (TS17, RNA in situ) PMID:20059953; (TS19, RNA in situ) PMID:20059953
- Fblim1: (TS17, RNA in situ) PMID:20059953; (TS15, RNA in situ) PMID:20059953; 1 more
- Cibar1 (CBY1 interacting BAR domain containing 1): (TS19, immunohistochemistry) PMID:30395363
- Zfp326: (TS15, RNA in situ) PMID:20059953; (TS19, RNA in situ) PMID:20059953; 1 more
- Foxp4: (TS19, RNA in situ) PMID:20059953; (TS17, RNA in situ) PMID:20059953
- Pdlim1: (TS19, RNA in situ) PMID:20059953
- Yy1: (TS19, RNA in situ) PMID:20059953
- Zfp799: (TS19, RNA in situ) PMID:20059953
- Pdcd11: (TS15, RNA in situ) PMID:20059953; (TS17, RNA in situ) PMID:20059953
- Adgrg6: (TS20, knock-in reporter) PMID:31215653
- Ebf1: (TS19, RNA in situ) PMID:20059953; (TS17, RNA in situ) PMID:20059953
- Uhrf1: (TS17, RNA in situ) PMID:20059953; (TS15, RNA in situ) PMID:20059953; 1 more
- Hoxd10: (TS15, RNA in situ) PMID:20059953; (TS17, RNA in situ) PMID:20059953; 1 more
- Tcf4: (TS17, RNA in situ) PMID:20059953; (TS19, RNA in situ) PMID:20059953
- Cdx4: (TS19, RNA in situ) PMID:20059953
- Efemp1: (TS19, RNA in situ) PMID:12915309
- Cdh2: (TS23, immunohistochemistry) PMID:9240562
- Pprc1: (TS19, RNA in situ) PMID:20059953; (TS17, RNA in situ) PMID:20059953
- Bin1 (bridging integrator 1): (TS20, RNA in situ) PMID:19633357
- Polr2c: (TS17, RNA in situ) PMID:20059953; (TS19, RNA in situ) PMID:20059953
- Ssrp1: (TS19, RNA in situ) PMID:20059953; (TS15, RNA in situ) PMID:20059953
- Fosl1: (TS19, RNA in situ) PMID:20059953
- Nkrf: (TS19, RNA in situ) PMID:20059953
- Ybx1: (TS17, RNA in situ) PMID:20059953; (TS15, RNA in situ) PMID:20059953; 1 more
- Amer2: (TS17, RNA in situ) PMID:20503382; (TS20, RNA in situ) PMID:20503382; 1 more
- Tes: (TS17, RNA in situ) PMID:14516664
- Csde1: (TS17, RNA in situ) PMID:20059953; (TS19, RNA in situ) PMID:20059953; 1 more
- Tbp: (TS17, RNA in situ) PMID:20059953; (TS15, RNA in situ) PMID:20059953
- Kcne5: (TS20, RNA in situ) PMID:10493825
- Bach1: (TS15, RNA in situ) PMID:20059953; (TS19, RNA in situ) PMID:20059953; 1 more
- Zbtb18: (TS19, RNA in situ) PMID:20059953; (TS17, RNA in situ) PMID:20059953
- Med20: (TS19, RNA in situ) PMID:20059953
- Smarca1: (TS17, RNA in situ) PMID:20059953; (TS19, RNA in situ) PMID:20059953
- Gli2: (TS19, RNA in situ) PMID:20059953; (TS19, RNA in situ) PMID:8150204
- Nbl1: (TS20, RNA in situ) PMID:9831647
- Carm1: (TS19, RNA in situ) PMID:20059953; (TS15, RNA in situ) PMID:20059953; 1 more
- Irx6: (TS19, RNA in situ) PMID:11520674; (TS17, RNA in situ) PMID:11520674; 1 more
- Rab7: (TS19, RNA in situ) PMID:20059953
- Tle2: (TS19, RNA in situ) PMID:20059953
- Pcgf3: (TS17, RNA in situ) PMID:20059953; (TS15, RNA in situ) PMID:20059953; 1 more
- C1d: (TS19, RNA in situ) PMID:20059953; (TS15, RNA in situ) PMID:20059953; 1 more
- Pou6f1: (TS19, RNA in situ) PMID:20059953
- Gtf2a1: (TS17, RNA in situ) PMID:20059953; (TS19, RNA in situ) PMID:20059953; 1 more
- Smad4: (TS19, RNA in situ) PMID:20059953
- Cdk9: (TS17, RNA in situ) PMID:20059953; (TS15, RNA in situ) PMID:20059953; 1 more
- Gzf1: (TS22, immunohistochemistry) PMID:28475863
- Ror2: (TS17, RNA in situ) PMID:11429290
- Zdhhc13 (zinc finger, DHHC domain containing 13): (TS19, RNA in situ) PMID:20059953
- Sp4: (TS20, RNA in situ) PMID:8660867
- Pknox1: (TS19, RNA in situ) PMID:20059953
- Wnt6: (TS17, RNA in situ) PMID:11735226
- Stx18: (TS23, RNA in situ) PMID:21267068
- Hoxb7 (homeobox B7): (TS19, RNA in situ) PMID:20059953; (TS15, RNA in situ) PMID:20059953
- Asap1: (TS19, RNA in situ) PMID:20059953; (TS17, RNA in situ) PMID:20059953; 1 more
- Notch1: (TS19, RNA in situ) PMID:20059953
- Hmg20b: (TS19, RNA in situ) PMID:20059953
- Pa2g4: (TS19, RNA in situ) PMID:20059953; (TS17, RNA in situ) PMID:20059953; 1 more
- Bard1: (TS19, RNA in situ) PMID:20059953
- Atf1: (TS17, RNA in situ) PMID:20059953; (TS19, RNA in situ) PMID:20059953; 1 more
- Kmt2c (lysine (K)-specific methyltransferase 2C): (TS17, RNA in situ) PMID:16459028
- Fli1: (TS17, RNA in situ) PMID:20059953; (TS19, RNA in situ) PMID:20059953
- Tbx5: (TS19, RNA in situ) PMID:20059953; (TS15, RNA in situ) PMID:20059953; 1 more
- Nop2: (TS17, RNA in situ) PMID:20059953; (TS15, RNA in situ) PMID:20059953; 1 more
- Shh: (TS17, RNA in situ) PMID:10662638; (TS17, RNA in situ) PMID:10050855; 2 more
- Mdk: (TS21, immunohistochemistry) PMID:7867507
- Tle3: (TS19, RNA in situ) PMID:20059953; (TS15, RNA in situ) PMID:20059953; 1 more
- Emilin1: (TS19, RNA in situ) PMID:12475644
- Nsmce3: (TS19, RNA in situ) PMID:20059953; (TS17, RNA in situ) PMID:20059953
- Dach2: (TS15, RNA in situ) PMID:11287190; (TS17, RNA in situ) PMID:11287190
- Sox10: (TS19, RNA in situ) PMID:20059953
- Rbbp4: (TS19, RNA in situ) PMID:20059953
- Sulf1 (sulfatase 1): (TS19, RNA in situ) PMID:18213582
- Fgf10: (TS17, RNA in situ) PMID:27826253; (TS17, RNA in situ) PMID:10662638; 3 more
- Hoxc4: (TS15, RNA in situ) PMID:20059953
- Lmna: (TS19, immunohistochemistry) PMID:2680424
- Med1: (TS19, RNA in situ) PMID:20059953; (TS15, RNA in situ) PMID:20059953; 1 more
- Arid3b: (TS19, RNA in situ) PMID:20059953
- Cnbp: (TS15, RNA in situ) PMID:20059953; (TS17, RNA in situ) PMID:20059953; 1 more
- Ssbp4 (single stranded DNA binding protein 4): (TS17, RNA in situ) PMID:20059953; (TS19, RNA in situ) PMID:20059953
- Dcp1a: (TS19, RNA in situ) PMID:20059953; (TS17, RNA in situ) PMID:20059953; 1 more
- Cnot2: (TS17, RNA in situ) PMID:20059953; (TS19, RNA in situ) PMID:20059953
- Epha4: (TS21, RNA in situ) PMID:7609620; (TS20, immunohistochemistry) PMID:15037550
- Kin: (TS19, RNA in situ) PMID:20059953; (TS17, RNA in situ) PMID:20059953
- Srsf5: (TS15, RNA in situ) PMID:20059953; (TS19, RNA in situ) PMID:20059953; 1 more
- Zfp36l1: (TS17, RNA in situ) PMID:20059953; (TS19, RNA in situ) PMID:20059953
- Erg (ETS transcription factor): (TS17, RNA in situ) PMID:12466854; (TS17, RNA in situ) PMID:20059953; 2 more
- Lhx2 (LIM homeobox protein 2): (TS15, RNA in situ) PMID:20059953; (TS17, RNA in situ) PMID:20059953; 4 more
- Fam20c: (TS23, RNA in situ) PMID:17924334
- Phf14: (TS19, RNA in situ) PMID:20059953
- Ankrd54: (TS19, RNA in situ) PMID:20059953
- Hmga2: (TS19, RNA in situ) PMID:20059953; (TS15, RNA in situ) PMID:20059953; 1 more
- Zfp219 (zinc finger protein 219): (TS19, RNA in situ) PMID:20059953; (TS17, RNA in situ) PMID:20059953
- Peg3: (TS15, RNA in situ) PMID:20059953; (TS17, RNA in situ) PMID:20059953; 1 more
- Tsc22d3: (TS19, RNA in situ) PMID:20059953; (TS17, RNA in situ) PMID:20059953
- Actc1: (TS20, RNA in situ) PMID:10474167
- Spred2: (TS20, knock-in reporter) PMID:20882678
- Kank1: (TS17, RNA in situ) PMID:20059953; (TS19, RNA in situ) PMID:20059953
- Tfam: (TS15, RNA in situ) PMID:20059953; (TS17, RNA in situ) PMID:20059953
- Otx1: (TS19, RNA in situ) PMID:20059953; (TS17, RNA in situ) PMID:20059953
- Vps72: (TS17, RNA in situ) PMID:20059953; (TS15, RNA in situ) PMID:20059953; 1 more
- Amer1 (APC membrane recruitment 1): (TS20, RNA in situ) PMID:20503382; (TS17, RNA in situ) PMID:20503382
- Lmcd1: (TS17, RNA in situ) PMID:14516664
- Taf10: (TS15, RNA in situ) PMID:20059953; (TS19, RNA in situ) PMID:20059953; 1 more
- Zfp521: (TS17, RNA in situ) PMID:20059953; (TS19, RNA in situ) PMID:20059953
- Pax9: (TS19, RNA in situ) PMID:28710291
- Zfp446 (zinc finger protein 446): (TS19, RNA in situ) PMID:20059953
- Srsf10: (TS17, RNA in situ) PMID:20059953; (TS15, RNA in situ) PMID:20059953; 1 more
- Cnot8: (TS19, RNA in situ) PMID:20059953
- Trim28: (TS15, RNA in situ) PMID:20059953; (TS19, RNA in situ) PMID:20059953; 1 more
- Atoh8: (TS17, RNA in situ) PMID:25578518
- Ascl1: (TS17, RNA in situ) PMID:20059953
- Nkd2 (naked cuticle 2): (TS17, RNA in situ) PMID:20059953; (TS19, RNA in situ) PMID:20059953
- Zbtb20: (TS15, RNA in situ) PMID:20059953; (TS19, RNA in situ) PMID:20059953; 1 more
- Ets2: (TS19, RNA in situ) PMID:22340503; (TS19, RNA in situ) PMID:20059953; 2 more
- Slit3: (TS17, RNA in situ) PMID:10433822; (TS19, RNA in situ) PMID:10433822
- Cmklr1: (TS19, immunohistochemistry) PMID:19996735; (TS20, immunohistochemistry) PMID:19996735; 2 more
- Grem1: (TS19, RNA in situ) PMID:18832070
- Selenon: (TS19, RNA in situ) PMID:19698141
- Neurod2: (TS17, RNA in situ) PMID:20059953
- Nfe2l2: (TS19, RNA in situ) PMID:20059953; (TS17, RNA in situ) PMID:20059953; 1 more
- Stc1: (TS23, RNA in situ) PMID:21267068; (TS19, immunohistochemistry) PMID:11691643
- Ccnt2: (TS15, RNA in situ) PMID:20059953; (TS17, RNA in situ) PMID:20059953
- Vegfa: (TS17, RNA in situ) PMID:31754927
- Sap18: (TS17, RNA in situ) PMID:20059953; (TS15, RNA in situ) PMID:20059953; 1 more
- Tgfb1: (TS22, immunohistochemistry) PMID:8119124
- Mef2c: (TS19, RNA in situ) PMID:20059953
- Amer3 (APC membrane recruitment 3): (TS20, RNA in situ) PMID:20503382
- Zic3: (TS17, RNA in situ) PMID:20059953; (TS19, RNA in situ) PMID:20059953; 1 more
- Cdk2: (TS19, RNA in situ) PMID:20059953; (TS17, RNA in situ) PMID:20059953; 1 more
- Lhx9: (TS15, RNA in situ) PMID:20059953; (TS19, RNA in situ) PMID:20059953; 1 more
- Mef2b: (TS19, RNA in situ) PMID:8668199
- Zfp260: (TS19, RNA in situ) PMID:20059953
- Rbpjl: (TS19, RNA in situ) PMID:20059953
- Eed: (TS17, RNA in situ) PMID:20059953
- Phf6: (TS20, immunohistochemistry) PMID:17698420
- Dmtf1: (TS17, RNA in situ) PMID:20059953
- Cnot9: (TS19, RNA in situ) PMID:20059953; (TS17, RNA in situ) PMID:20059953
- Nfatc2: (TS19, RNA in situ) PMID:20059953
- Cbx2: (TS19, RNA in situ) PMID:20059953; (TS15, RNA in situ) PMID:20059953; 1 more
- Rfxap: (TS17, RNA in situ) PMID:20059953; (TS19, RNA in situ) PMID:20059953
- Ddx54: (TS17, RNA in situ) PMID:20059953; (TS15, RNA in situ) PMID:20059953
- Mcm5: (TS17, RNA in situ) PMID:20059953; (TS15, RNA in situ) PMID:20059953; 1 more
- Col5a1: (TS18, RNA in situ) PMID:15383546; (TS19, RNA in situ) PMID:15383546
- Dot1l: (TS23, immunohistochemistry) PMID:22566624
- Bmp7: (TS17, RNA in situ) PMID:7605753; (TS20, knock-in reporter) PMID:17936743; 1 more
- Dmrtc2 (doublesex and mab-3 related transcription factor like family C2): (TS19, RNA in situ) PMID:20059953
- Septin9: (TS15, RNA in situ) PMID:12039034
- Prdm16: (TS19, RNA in situ) PMID:20059953; (TS17, RNA in situ) PMID:20059953
- Trip6: (TS19, RNA in situ) PMID:20059953
- Nfx1: (TS19, RNA in situ) PMID:20059953; (TS15, RNA in situ) PMID:20059953; 1 more
- Asb4: (TS19, RNA in situ) PMID:20059953; (TS15, RNA in situ) PMID:20059953; 1 more
- Adam19: (TS20, RNA in situ) PMID:38331475
- Med4: (TS19, RNA in situ) PMID:20059953
- Atf4: (TS19, RNA in situ) PMID:20059953; (TS17, RNA in situ) PMID:20059953; 1 more
- Smad3: (TS17, RNA in situ) PMID:20059953; (TS19, RNA in situ) PMID:20059953
- Gli3: (TS19, immunohistochemistry) PMID:23994639; (TS17, RNA in situ) PMID:20426846; 8 more
- Notch2: (TS17, RNA in situ) PMID:20059953; (TS19, RNA in situ) PMID:20059953
- Atf7ip: (TS19, RNA in situ) PMID:20059953; (TS17, RNA in situ) PMID:20059953
- Zic2: (TS19, RNA in situ) PMID:20059953; (TS15, RNA in situ) PMID:20059953; 1 more
- Cic: (TS19, RNA in situ) PMID:20059953
- Rab11b: (TS19, RNA in situ) PMID:20059953
- Htatsf1: (TS19, RNA in situ) PMID:20059953; (TS15, RNA in situ) PMID:20059953; 1 more
- Ncoa4: (TS15, RNA in situ) PMID:20059953; (TS17, RNA in situ) PMID:20059953; 1 more
- Hoxa11: (TS17, RNA in situ) PMID:20059953; (TS15, RNA in situ) PMID:20059953; 1 more
- Ctbp1: (TS19, RNA in situ) PMID:20059953; (TS17, RNA in situ) PMID:20059953
- Foxd1: (TS19, RNA in situ) PMID:20059953; (TS17, RNA in situ) PMID:20059953
- Erf: (TS15, RNA in situ) PMID:20059953; (TS19, RNA in situ) PMID:20059953; 1 more
- Sox9: (TS19, RNA in situ) PMID:18729207; (TS19, RNA in situ) PMID:12168674; 16 more
- Gdnf: (TS15, RNA in situ) PMID:8808409; (TS17, RNA in situ) PMID:8808409
- Pomt1: (TS17, RNA in situ) PMID:15383666
- Fus: (TS17, RNA in situ) PMID:20059953; (TS19, RNA in situ) PMID:20059953
- Ldb1: (TS19, RNA in situ) PMID:20059953; (TS17, RNA in situ) PMID:20059953
- Tlx3 (T cell leukemia, homeobox 3): (TS19, RNA in situ) PMID:20059953; (TS17, RNA in situ) PMID:20059953
- Zfp423 (zinc finger protein 423): (TS19, RNA in situ) PMID:20059953; (TS17, RNA in situ) PMID:20059953
- Smarcb1: (TS15, RNA in situ) PMID:20059953; (TS19, RNA in situ) PMID:20059953; 1 more
- Cdk4: (TS15, RNA in situ) PMID:20059953; (TS17, RNA in situ) PMID:20059953; 1 more
- Pbx2 (pre B cell leukemia homeobox 2): (TS17, RNA in situ) PMID:20059953; (TS19, RNA in situ) PMID:20059953
- Ar: (TS19, RNA in situ) PMID:20059953
- Med28: (TS15, RNA in situ) PMID:26445504; (TS19, RNA in situ) PMID:26445504; 1 more
- Ncam1: (TS20, RNA in situ) PMID:1421527
- Tfdp2: (TS19, RNA in situ) PMID:20059953; (TS17, RNA in situ) PMID:20059953; 1 more
- Foxj3: (TS17, RNA in situ) PMID:15366017; (TS19, RNA in situ) PMID:15366017; 1 more
- Zfp462: (TS19, RNA in situ) PMID:20059953; (TS17, RNA in situ) PMID:20059953
- Rbpj: (TS19, RNA in situ) PMID:20059953
- Ppp1r12c: (TS15, RNA in situ) PMID:20059953
- Crtc2: (TS17, RNA in situ) PMID:20059953; (TS15, RNA in situ) PMID:20059953; 1 more
- Nfatc1: (TS17, RNA in situ) PMID:20059953; (TS19, RNA in situ) PMID:20059953
- Ddx3x (DEAD box helicase 3, X-linked): (TS21, RNA in situ) PMID:8948440
- Mef2d: (TS19, RNA in situ) PMID:8026334; (TS19, RNA in situ) PMID:20059953; 2 more
- Mxd1 (MAX dimerization protein 1): (TS19, RNA in situ) PMID:9519870
- Mcm3 (minichromosome maintenance complex component 3): (TS17, RNA in situ) PMID:20059953; (TS15, RNA in situ) PMID:20059953; 1 more
- Rai1: (TS20, knock-in reporter) PMID:15746153
- Nr0b1: (TS19, RNA in situ) PMID:20059953
- Creb5: (TS19, RNA in situ) PMID:20059953
- Smad5: (TS19, RNA in situ) PMID:20059953
- Phf12: (TS19, RNA in situ) PMID:20059953
- Msx2: (TS19, RNA in situ) PMID:15081361; (TS19, RNA in situ) PMID:20059953; 3 more
- Lmo2: (TS15, RNA in situ) PMID:9736723; (TS15, RNA in situ) PMID:20059953; 5 more
- Uhrf2: (TS19, RNA in situ) PMID:20059953; (TS17, RNA in situ) PMID:20059953; 1 more
- Pthlh: (TS21, knock-in reporter) PMID:16355280; (TS19, knock-in reporter) PMID:16355280
- Dek: (TS19, RNA in situ) PMID:20059953; (TS17, RNA in situ) PMID:20059953
- Rara (retinoic acid receptor, alpha): (TS19, RNA in situ) PMID:20059953
- Hmgn2: (TS19, RNA in situ) PMID:20059953; (TS17, RNA in situ) PMID:20059953; 1 more
- Bhlhe23: (TS19, RNA in situ) PMID:20059953
- Ezh2: (TS19, RNA in situ) PMID:20059953; (TS17, RNA in situ) PMID:20059953
- Emx2: (TS17, RNA in situ) PMID:20059953; (TS19, RNA in situ) PMID:20059953; 1 more
- Fstl1: (TS20, RNA in situ) PMID:17129766
- Supt16: (TS19, RNA in situ) PMID:20059953; (TS17, RNA in situ) PMID:20059953; 1 more
- Nfatc2ip: (TS17, RNA in situ) PMID:20059953; (TS15, RNA in situ) PMID:20059953
- Ruvbl1: (TS15, RNA in situ) PMID:20059953; (TS19, RNA in situ) PMID:20059953; 1 more
- Sarnp: (TS19, RNA in situ) PMID:20059953; (TS17, RNA in situ) PMID:20059953
- Ptch2: (TS20, knock-in reporter) PMID:25448692
- Cdkn2d: (TS17, RNA in situ) PMID:20059953; (TS19, RNA in situ) PMID:20059953
- Dpf1: (TS19, RNA in situ) PMID:20059953; (TS17, RNA in situ) PMID:20059953
- Brd8: (TS19, RNA in situ) PMID:20059953
- Maml1: (TS19, RNA in situ) PMID:20059953
- Zfp868: (TS17, RNA in situ) PMID:20059953
- Eya3: (TS17, RNA in situ) PMID:20059953; (TS19, RNA in situ) PMID:20059953; 1 more
- Clpb: (TS19, RNA in situ) PMID:20059953; (TS15, RNA in situ) PMID:20059953; 1 more
- Rxrb: (TS19, RNA in situ) PMID:20059953
- Ets1: (TS18, RNA in situ) PMID:8179996; (TS19, RNA in situ) PMID:22340503
- Mxi1: (TS15, RNA in situ) PMID:20059953; (TS17, RNA in situ) PMID:20059953; 2 more
- Kat8: (TS19, RNA in situ) PMID:20059953
- Capn2: (TS22, immunohistochemistry) PMID:18415939
- Ddb1: (TS19, RNA in situ) PMID:20059953
- Igfbp2: (TS18, RNA in situ) PMID:10926090
- Patz1: (TS19, RNA in situ) PMID:20059953; (TS17, RNA in situ) PMID:20059953; 1 more
- Zmiz1: (TS17, RNA in situ) PMID:18053775; (TS16, RNA in situ) PMID:18053775
- Rcor2: (TS17, RNA in situ) PMID:20059953; (TS15, RNA in situ) PMID:20059953; 1 more
- Kat7: (TS19, RNA in situ) PMID:20059953
- Klf4: (TS19, RNA in situ) PMID:12845703
- Id2: (TS19, RNA in situ) PMID:20059953; (TS17, RNA in situ) PMID:20059953; 1 more
- Runx2: (TS17, RNA in situ) PMID:20059953; (TS19, RNA in situ) PMID:20059953; 4 more
- Adamts16: (TS23, RNA in situ) PMID:21267068
- Ctdnep1: (TS19, knock-in reporter) PMID:25155999
- Fem1c: (TS19, RNA in situ) PMID:20059953
- Tle5: (TS19, RNA in situ) PMID:20059953; (TS15, RNA in situ) PMID:20059953; 1 more
- Med24: (TS19, RNA in situ) PMID:20059953
- Fzd1: (TS15, RNA in situ) PMID:10559494
- Jag1: (TS19, RNA in situ) PMID:9463360
- Phf13 (PHD finger protein 13): (TS19, RNA in situ) PMID:20059953
- Hoxc12: (TS19, RNA in situ) PMID:20059953
- Hoxd13 (homeobox D13): (TS19, RNA in situ) PMID:20067783; (TS19, RNA in situ) PMID:20059953; 2 more
- Med26 (mediator complex subunit 26): (TS19, RNA in situ) PMID:20059953
- Ncor2: (TS19, RNA in situ) PMID:20059953; (TS17, RNA in situ) PMID:20059953; 1 more
- Six1: (TS19, RNA in situ) PMID:20059953; (TS17, RNA in situ) PMID:20059953; 3 more
- Pknox2: (TS17, RNA in situ) PMID:20059953; (TS19, RNA in situ) PMID:20059953
- Arhgap17: (TS19, RNA in situ) PMID:20059953
- Osr1: (TS15, RNA in situ) PMID:20059953; (TS17, RNA in situ) PMID:20059953; 1 more
- Pdlim4: (TS15, RNA in situ) PMID:20059953; (TS17, RNA in situ) PMID:20059953; 1 more
- Cebpz: (TS19, RNA in situ) PMID:20059953; (TS17, RNA in situ) PMID:20059953; 1 more
- Skil: (TS17, RNA in situ) PMID:20059953; (TS19, RNA in situ) PMID:20059953
- Elk3: (TS20, RNA in situ) PMID:11287193
- Tcf19: (TS17, RNA in situ) PMID:20059953; (TS19, RNA in situ) PMID:20059953
- Sub1: (TS19, RNA in situ) PMID:20059953; (TS15, RNA in situ) PMID:20059953; 1 more
- Mkx (mohawk homeobox): (TS19, RNA in situ) PMID:20059953; (TS17, RNA in situ) PMID:20059953; 1 more
- E2f4: (TS17, RNA in situ) PMID:20059953; (TS19, RNA in situ) PMID:20059953
- Runx1t1 (RUNX1 translocation partner 1): (TS19, RNA in situ) PMID:20059953; (TS17, RNA in situ) PMID:20059953
- Jmjd1c: (TS19, RNA in situ) PMID:20059953; (TS17, RNA in situ) PMID:20059953
- Ppargc1a: (TS19, RNA in situ) PMID:20059953
- Sbds: (TS19, RNA in situ) PMID:20059953
- Tfap2d: (TS19, RNA in situ) PMID:20059953
- Asb6: (TS15, RNA in situ) PMID:20059953; (TS19, RNA in situ) PMID:20059953
- Mymx: (TS19, immunohistochemistry) PMID:40959964
- Ssbp2: (TS19, RNA in situ) PMID:20059953; (TS15, RNA in situ) PMID:20059953; 1 more
- Tsg101: (TS19, RNA in situ) PMID:20059953
- Osr2: (TS19, RNA in situ) PMID:20059953; (TS17, RNA in situ) PMID:20059953
- Hsp90ab1: (TS17, RNA in situ) PMID:20059953; (TS15, RNA in situ) PMID:20059953; 1 more
- Hivep2: (TS17, RNA in situ) PMID:20059953; (TS15, RNA in situ) PMID:20059953; 1 more
- Ebf2 (early B cell factor 2): (TS19, RNA in situ) PMID:20059953; (TS17, RNA in situ) PMID:20059953
- Nfil3: (TS19, RNA in situ) PMID:20059953; (TS15, RNA in situ) PMID:20059953
- Nfatc4: (TS19, RNA in situ) PMID:20059953; (TS15, RNA in situ) PMID:20059953
- Fzd9: (TS19, RNA in situ) PMID:10198163
- Rab23: (TS17, RNA in situ) PMID:11449277
- Hmx2: (TS19, RNA in situ) PMID:20059953
- Polr3k: (TS19, RNA in situ) PMID:20059953; (TS17, RNA in situ) PMID:20059953
- Polr3e: (TS15, RNA in situ) PMID:20059953; (TS17, RNA in situ) PMID:20059953; 1 more
- Dkk3: (TS23, RNA in situ) PMID:10495270; (TS20, RNA in situ) PMID:10495270
- Mtf2: (TS17, RNA in situ) PMID:20059953; (TS15, RNA in situ) PMID:20059953; 1 more
- Pitx3: (TS15, RNA in situ) PMID:20059953; (TS19, RNA in situ) PMID:20059953; 1 more
- Polrmt: (TS19, RNA in situ) PMID:20059953
- Hoxd12: (TS19, RNA in situ) PMID:20059953; (TS17, RNA in situ) PMID:20059953
- Lsm4: (TS19, RNA in situ) PMID:20059953; (TS17, RNA in situ) PMID:20059953
- Tfdp1: (TS15, RNA in situ) PMID:20059953; (TS19, RNA in situ) PMID:20059953
- Gas6: (TS23, RNA in situ) PMID:21267068
- Drg1: (TS17, RNA in situ) PMID:20059953
- Pcgf6: (TS17, RNA in situ) PMID:20059953
- Sox8: (TS17, knock-in reporter) PMID:19638316
- Tmem26: (TS18, RNA in situ) PMID:21980401
- Zik1: (TS17, RNA in situ) PMID:20059953; (TS19, RNA in situ) PMID:20059953
- Pax7: (TS17, RNA in situ) PMID:20059953
- Fgf7: (TS24, RNA in situ) PMID:7655084
- Lin28a: (TS15, RNA in situ) PMID:20059953; (TS17, RNA in situ) PMID:20059953
- Ripk4: (TS19, RNA in situ) PMID:20059953
- Zfp207: (TS19, RNA in situ) PMID:20059953; (TS15, RNA in situ) PMID:20059953; 1 more
- Bhlha9: (TS17, RNA in situ) PMID:20059953
- Prrx2: (TS17, RNA in situ) PMID:1680375
- Rmst: (TS19, RNA in situ) PMID:17911046
- Usf2: (TS15, RNA in situ) PMID:20059953; (TS19, RNA in situ) PMID:20059953; 1 more
- Tob1 (transducer of ErbB-2.1): (TS19, RNA in situ) PMID:20059953
- Tead2: (TS17, RNA in situ) PMID:20059953; (TS15, RNA in situ) PMID:20059953; 1 more
- Mtpn (myotrophin): (TS19, RNA in situ) PMID:20059953; (TS17, RNA in situ) PMID:20059953; 1 more
- Cdh22: (TS19, RNA in situ) PMID:10398531
- Hgf: (TS15, RNA in situ) PMID:8631159
- Srebf2: (TS19, RNA in situ) PMID:20059953; (TS15, RNA in situ) PMID:20059953; 1 more
- Cops5: (TS17, RNA in situ) PMID:20059953; (TS15, RNA in situ) PMID:20059953; 1 more
- Rbl1 (RB transcriptional corepressor like 1): (TS19, RNA in situ) PMID:20059953
- Dbp: (TS19, RNA in situ) PMID:20059953; (TS15, RNA in situ) PMID:20059953; 1 more
- Smarcad1: (TS16, RNA in situ) PMID:1489724
- Ubn1: (TS19, RNA in situ) PMID:20059953
- Dcc (DCC netrin 1 receptor): (TS20, RNA in situ) PMID:9441666
- Nr2f6: (TS19, RNA in situ) PMID:20059953; (TS17, RNA in situ) PMID:20059953
- Sdc1: (TS21, immunohistochemistry) PMID:7867507
- Ifitm1: (TS22, knock-in reporter) PMID:23115618
- Hoxc10: (TS17, RNA in situ) PMID:20059953; (TS15, RNA in situ) PMID:20059953
- Bmp2: (TS17, RNA in situ) PMID:7605753; (TS17, RNA in situ) PMID:10662638; 5 more
- Trp53: (TS17, RNA in situ) PMID:20059953; (TS15, RNA in situ) PMID:20059953; 1 more
- Cdkn1c: (TS23, immunohistochemistry) PMID:11677056; (TS21, immunohistochemistry) PMID:11677056; 1 more
- Polr2h: (TS19, RNA in situ) PMID:20059953; (TS17, RNA in situ) PMID:20059953; 1 more
- Kdm5a: (TS19, RNA in situ) PMID:20059953
- Dmd: (TS22, knock-in reporter) PMID:9626497; (TS17, knock-in reporter) PMID:9626497
- Lmo1: (TS17, RNA in situ) PMID:20059953; (TS15, RNA in situ) PMID:20059953; 1 more
- Wdr35: (TS19, immunohistochemistry) PMID:21473986
- Hhip: (TS17, RNA in situ) PMID:10050855
- Myb: (TS19, RNA in situ) PMID:20059953
- Foxc1: (TS15, RNA in situ) PMID:20059953; (TS19, RNA in situ) PMID:20059953; 1 more
- E2f5: (TS17, RNA in situ) PMID:20059953; (TS19, RNA in situ) PMID:20059953
- Dact1: (TS20, knock-in reporter) PMID:24681206
- Bnc1: (TS19, RNA in situ) PMID:20059953; (TS17, RNA in situ) PMID:20059953
- Ldb2: (TS17, RNA in situ) PMID:20059953; (TS19, RNA in situ) PMID:20059953; 1 more
- Depdc1b: (TS19, RNA in situ) PMID:20059953; (TS15, RNA in situ) PMID:20059953; 1 more
- Egr3: (TS17, RNA in situ) PMID:20059953
- Chd4: (TS15, RNA in situ) PMID:20059953; (TS17, RNA in situ) PMID:20059953; 1 more
- Ptma: (TS17, RNA in situ) PMID:20059953; (TS19, RNA in situ) PMID:20059953
- Dnmt3a: (TS15, RNA in situ) PMID:20059953; (TS19, RNA in situ) PMID:20059953; 1 more
